Organism: Saccharomyces cerevisiae
Source: YeastEnrichr library WikiPathways 2018
Set type: genes taking part in a curated pathway

Genes (11):
BPL1 PMT2 BET2 PMT3 PMT5 PMT1 PMT6 RAM2 RAM1 PMT4 CDC43

Gene set: Protein Modifications WP346
